GO term: positive regulation of myotube differentiation
Species: Danio rerio
Database: Gene Ontology annotations
Description: Any process that activates, maintains or increases the frequency, rate or extent of myotube differentiation. Myotube differentiation is the process in which a relatively unspecialized cell acquires specialized features of a myotube cell. Myotubes are multinucleated cells that are formed when proliferating myoblasts exit the cell cycle, differentiate and fuse.
Identifier: GO:0010831
Parent terms: is a regulation of myotube differentiation; is a positive regulation of striated muscle cell differentiation
Regulates: positively regulates myotube differentiation
Child terms with annotated genes: positive regulation of skeletal muscle fiber differentiation (1)
Aspect: biological process
Evidence codes: IBA biological aspect of ancestor; IEA electronic annotation; ISS sequence or structural similarity

Genes annotated directly (5):
- atp11a (ATPase phospholipid transporting 11A): involved in, IEA
- mapk14a (mitogen-activated protein kinase 14a): involved in, ISS
- mapk14b (mitogen-activated protein kinase 14b): involved in, ISS
- rbm24a (RNA binding motif protein 24a): involved in, ISS; IBA
- rbm24b (RNA binding motif protein 24b): involved in, IBA
